Irritable Bowel Syndrome
Homo sapiens, miEAA, miRWalk Diseases mature

microRNAs (10):
hsa-miR-141-3p, hsa-miR-192-5p, hsa-miR-200a-3p, hsa-miR-217-5p, hsa-miR-27b-3p, hsa-miR-29a-3p, hsa-miR-510-5p, hsa-miR-532-5p, hsa-miR-603, hsa-miR-769-5p
